microRNA set: regulation of signal transduction
Species: Mus musculus
Database: miEAA, miRPathDB GO Biological process mature

microRNAs (9):
mmu-miR-133b-3p, mmu-miR-135b-5p, mmu-miR-186-5p, mmu-miR-1a-3p, mmu-miR-206-3p, mmu-miR-3073a-3p, mmu-miR-466b-5p, mmu-miR-466c-5p, mmu-miR-466o-5p
